# mismatched DNA binding

Organism: Arabidopsis thaliana
Source: Gene Ontology annotations
Aspect: molecular function
Evidence codes: IBA biological aspect of ancestor; IDA direct assay; IEA electronic annotation

Binding to a double-stranded DNA region containing one or more mismatches.

Genes annotated directly (3):
- APTX (APRATAXIN-like protein): enables, IBA
- MSH3 (homolog of DNA mismatch repair protein MSH3): enables, IDA PMID:10852942; IEA
- MSH2 (MUTS homolog 2): enables, IDA PMID:11550901; IEA

Genes annotated directly: enables, IEA (9):
- AT5G54090 (DNA mismatch repair protein MutS, type 2)
- MLH1 (MUTL-homologue 1)
- MSH5 (MUTS-homologue 5)
- MSH7 (MUTS homolog 7)
- MSH4 (MUTS-like protein 4)
- PMS1 (DNA mismatch repair protein)
- AT1G65070 (DNA mismatch repair protein MutS, type 2)
- MSH1 (MUTL protein homolog 1)
- MSH6 (MUTS homolog 6)

Further genes annotated to more specific terms (1):
AT4G12740

Identifier: GO:0030983
Synonyms: mispair binding; mispaired DNA binding
Parent terms: is a double-stranded DNA binding
Child terms with annotated genes: DNA insertion or deletion binding (1); adenine/guanine mispair binding (1)
